Organism: Homo sapiens
Source: MSigDB 2026.2.Hs, GO biological process

Members (9):
- HORMAD2 (HORMA domain containing 2)
- NANOS2 (nanos C2HC-type zinc finger 2)
- ZWINT (ZW10 interacting kinetochore protein)
- TRIP13 (thyroid hormone receptor interactor 13)
- HORMAD1 (HORMA domain containing 1)
- FBXO43 (F-box protein 43)
- DMRT1 (doublesex and mab-3 related transcription factor 1)
- RAD1 (RAD1 checkpoint DNA exonuclease)
- FBXO5 (F-box protein 5)

Set: GOBP_NEGATIVE_REGULATION_OF_MEIOTIC_NUCLEAR_DIVISION
negative regulation of meiotic nuclear division
Exact source: GO:0045835
